GO term: 2'-deoxyribonucleotide biosynthetic process
Species: Macaca mulatta
Database: Gene Ontology annotations
Description: The chemical reactions and pathways resulting in the formation of a 2'-deoxyribonucleotide, a compound consisting of 2'-deoxyribonucleoside (a base linked to a 2'-deoxyribose sugar) esterified with a phosphate group at either the 3' or 5'-hydroxyl group of the sugar.
Identifier: GO:0009265
Synonyms: 2'-deoxyribonucleotide anabolism; 2'-deoxyribonucleotide biosynthesis; 2'-deoxyribonucleotide formation; 2'-deoxyribonucleotide synthesis
Parent terms: is a nucleotide biosynthetic process; is a 2'-deoxyribonucleotide metabolic process; is a deoxyribose phosphate biosynthetic process
Child terms with annotated genes: purine deoxyribonucleotide biosynthetic process (3); deoxyribonucleoside triphosphate biosynthetic process (4); pyrimidine deoxyribonucleotide biosynthetic process (11)
Aspect: biological process
Evidence codes: IEA electronic annotation

Genes annotated directly (3):
- RRM1 (ribonucleotide reductase catalytic subunit M1): involved in, IEA
- RRM2 (ribonucleotide reductase regulatory subunit M2): involved in, IEA
- RRM2B (ribonucleotide reductase regulatory TP53 inducible subunit M2B): involved in, IEA

Further genes annotated to more specific terms (13):
DCK, SHMT1, TK2, DUT, CMPK2, A0A5F7ZFW5, DTYMK, TK1, CDADC1, DGUOK, DCTD, TYMS, A0A5F7ZE21
